Organism: Homo sapiens
Source: miEAA, NPInter mature

microRNAs (4):
hsa-miR-204-3p, hsa-miR-211-3p, hsa-miR-326, hsa-miR-330-3p

microRNA set: NONHSAG048851
